# HOXB4 (homeobox B4)

Organism: Homo sapiens
Source: GTRD 20.06
Method: at least one ChIP-seq meta-cluster of the factor in the promoter, -1000 to +100 bp from the transcription start site

Bound genes (1298):
AARS2, AASDH, AATF, ABCC5, ABCF1, ABHD4, ABHD5, ABLIM2, AC001226.1, AC004771.4, AC005342.1, AC005856.1, AC008897.2, AC009309.1, AC009403.2, AC009720.1, AC010205.1, AC011500.3, AC016257.1, AC020765.2, AC022509.4, AC024575.1, AC025766.1, AC068580.1, AC068724.1,
AC073657.1, AC073957.1, AC074044.1, AC090115.1, AC096536.2, AC097641.2, AC114271.1, AC118754.2, AC134349.1, AC135178.4, AC145285.6, AC243585.2, AC243965.2, ACAP2, ACAP3, ACKR2, ACSL1, ACTR3C, ACTR5, ACTR6, ACYP1, ADAT3, ADGRF4, ADI1, ADIPOR2,
AF064860.2, AF131216.4, AFF4, AFF4-DT, AGPAT3, AGPS, AGPS-DT, AHCTF1, AHCYL2, AHI1, AHI1-DT, AJUBA, AKT1S1, AL031665.2, AL031710.2, AL034374.1, AL034428.1, AL049780.2, AL160408.2, AL161756.1, AL353708.3, AL360012.1, AL512604.3, AL513211.1, AL592295.4,
AL691482.3, ALDH1A3-AS1, ALDH2, ALKBH2, AMER1, AMN, ANAPC13, ANAPC7, ANK3, ANKHD1, ANKHD1-EIF4EBP3, ANKRD19P, ANKRD40, ANKRD54, ANKS3, ANP32E, ANTXR2, ANXA2R, AP001178.1, AP1M2, AP3B2, APH1A, APLF, APMAP, APPBP2,
ARB2A, AREG, ARHGEF19, ARID4A, ARMC10, ARMC8, ARMH4, ASAH2B, ASF1B, ASNS, ASPHD1, ATAD1, ATAD2B, ATF5, ATG2A, ATG3, ATN1, ATOSA, ATP1A3, ATP2B1, ATP5IF1, ATP5ME, ATP6V1D, ATP8B1, ATP8B3,
ATXN2L, AVL9, AXDND1, B3GALNT2, B4GALT2, B9D1, BAG5, BANP, BARHL1, BCDIN3D-AS1, BCL10, BCL3, BET1, BHLHE40, BLTP1, BMAL1, BORCS5, BRCA1, BRSK2, C10orf143, C11orf98, C12orf76, C14orf119, C19orf47, C1GALT1,
C1orf52, C21orf58, C2CD2L, C3orf52, C8orf44, CACNB3, CACYBP, CALR, CARNMT1, CASP8AP2, CC2D2B, CCDC107, CCDC134, CCDC142, CCDC148, CCDC163, CCDC186, CCDC191, CCDC24, CCDC90B, CCL20, CCNDBP1, CCNG1, CCNL1, CCSER2,
CCT2, CD109, CD109-AS1, CD320, CDC50A, CDC73, CDCA7L, CDCA8, CDK19, CDK6, CDK6-AS1, CDKL3, CDKN1B, CDKN1C, CDPF1, CELSR3, CEMP1, CENPH, CENPQ, CEP57, CEP63, CEP70, CERS5, CFAP298, CFAP298-TCP10L,
CFAP299, CFAP61, CFAP96, CFL1P1, CHCHD2, CHD1, CHID1, CHLSN, CHMP4C, CHP1, CHPT1, CIAPIN1, CIC, CIRBP, CKLF, CLDND1, CLDND1-AS1, CLHC1, CLIC1, CLRN3, CLTB, CMAS, CNOT1, CNOT10, CNPY2,
CNTRL, COA8, COL6A4P1, COMMD8, COPB2, COPB2-DT, COPG1, COQ10B, COQ4, COQ9, COX15, COX5A, COX7A2L, CPAP, CRAT, CREB1, CREB3L4, CREBL2, CRKL, CRNKL1, CROCCP2, CS, CSAD, CSKMT, CSNK1G3,
CTDSPL2, CTNS, CTSL, CUTA, CUTC, CYB5D1, CYB5R4, CYB5R5, CYP39A1, CYP4F12, CZIB, DALRD3, DBP, DCP1B, DCTN2, DCUN1D3, DDI2, DDIT4, DDX27, DDX31, DDX41, DDX59, DEAF1, DERL2, DFFA,
DGAT1, DHCR7, DHCR7-DT, DHTKD1, DIP2B, DIS3, DLG2, DMAP1, DNAAF4, DNAAF4-CCPG1, DNAAF8, DNAJB12, DNM1, DPP3, DPP8, DPP9, DPY19L4, DRAM1, DRC9, DUSP28, DUT, DUT-AS1, DVL2, DYNC2I2, DYNLRB2,
E4F1, EBLN3P, EBP, ECI1, EDC3, EEF1AKMT1, EEFSEC, EFCAB7, EFL1, EFNA4, EFNA4-EFNA3, EHD1, EHD4, EHMT1, EIF2AK4, EIF2B1, EIF2S1, EIF3F, EIF4A1, EIF4G1, EIF5, ELF2, ELMOD3, ELOVL1, ELOVL5,
ELP2, EMC2, EMC6, EME2, ENSG00000145979, ENSG00000176700, ENSG00000186301, ENSG00000188185, ENSG00000197182, ENSG00000203706, ENSG00000212127, ENSG00000213204, ENSG00000223653, ENSG00000223725, ENSG00000224616, ENSG00000227036, ENSG00000230530, ENSG00000231802, ENSG00000232202, ENSG00000233203, ENSG00000234076, ENSG00000234678, ENSG00000236519, ENSG00000237854, ENSG00000241456,
ENSG00000243766, ENSG00000246263, ENSG00000248050, ENSG00000249240, ENSG00000249572, ENSG00000249773, ENSG00000250061, ENSG00000250299, ENSG00000250770, ENSG00000252211, ENSG00000253445, ENSG00000253603, ENSG00000254635, ENSG00000255139, ENSG00000255234, ENSG00000255432, ENSG00000255439, ENSG00000255508, ENSG00000255517, ENSG00000255663, ENSG00000256073, ENSG00000256407, ENSG00000256500, ENSG00000256646, ENSG00000257303,
ENSG00000257489, ENSG00000258457, ENSG00000258474, ENSG00000258677, ENSG00000258748, ENSG00000258790, ENSG00000258957, ENSG00000259132, ENSG00000259251, ENSG00000259349, ENSG00000259595, ENSG00000259788, ENSG00000259867, ENSG00000260657, ENSG00000260729, ENSG00000261067, ENSG00000261071, ENSG00000261886, ENSG00000262001, ENSG00000262633, ENSG00000263627, ENSG00000263917, ENSG00000267340, ENSG00000267952, ENSG00000268230,
ENSG00000268858, ENSG00000269054, ENSG00000269921, ENSG00000270024, ENSG00000270507, ENSG00000271099, ENSG00000271361, ENSG00000271380, ENSG00000271576, ENSG00000272172, ENSG00000272525, ENSG00000272662, ENSG00000272677, ENSG00000272752, ENSG00000272931, ENSG00000273184, ENSG00000273345, ENSG00000276302, ENSG00000276609, ENSG00000277986, ENSG00000279035, ENSG00000279048, ENSG00000280046, ENSG00000280187, ENSG00000280987,
ENSG00000282278, ENSG00000282682, ENTPD1-AS1, EPDR1, EPHB3, EPHB6, EPHX2, EPRS1, ERCC5, ERH, ERI1, ERI2, ERLIN2, ERMP1, ESR2, ETFA, ETNK1, ETNK1-DT, EWSAT1, EXD1, EXD2, EZH1, FAAP100, FAM114A2, FAM120AOS,
FAM133B, FAM151B-DT, FAM156A, FAM168A, FAM174A-DT, FAM220A, FAM221A, FAM228B, FAM241B, FAM76B, FARSA, FASTK, FAU, FBL, FBXL12, FBXL13, FBXL3, FBXL8, FBXO22, FBXO24, FBXO48, FBXW11, FDPS, FGFR1OP2, FICD,
FIGNL1, FIP1L1, FIS1, FNDC3A, FOXP2, FTSJ3, FZD1, G3BP2, GANC, GARRE1, GARS1, GATA6, GATA6-AS1, GATAD2A, GBA2, GCC1, GDAP2, GDF9, GET4, GINS3, GIRGL, GLIPR1L2, GLRA1, GOLGA3, GOLGA5,
GOLIM4, GOLPH3, GOSR1, GOSR2, GPAT3, GPATCH11, GPATCH8, GPNMB, GPR6, GSE1, GSPT1, GSTZ1, GTF2A1, GTF2A1-AS1, GTF2B, GTF2H3, GTF3A, GTF3C4, GTPBP3, GTPBP6, GTPBP8, H2AC11, H2AC13, H2AC15, H2AX,
H2BC11, H2BC15, HACD3, HACE1, HACL2, HASPIN, HAUS8, HDAC4, HDAC4-AS1, HDGF, HDHD2, HEATR5B, HECTD1, HECTD4, HEMK2, HERC1, HES2, HEXA, HEXA-AS1, HGH1, HILPDA, HILPDA-AS1, HK2, HK2-DT, HMBS,
HMGB3P22, HMGCR, HMOX2, HNF4A, HNRNPD, HNRNPH1, HNRNPK, HOXA10-HOXA9, HOXA13, HOXC-AS2, HSD17B6, HSP90AA1, HSP90AB1, HSPA6, HTR5A, HYAL3, IARS1, ID1, ID2-AS1, ID3, IDI1, IFIH1, IFT56, IFT74, IGF2BP3,
IGSF9, IK, IL23A, IL4I1, ILF3, ILF3-DT, IMMT, INTS13, IP6K2, IQCH, ISCU, ITGB3BP, IVD, JAK2, KALRN, KANK1, KANSL2, KAT14, KAT6B, KCNJ5, KCTD14, KDM1A, KDM3A, KDM6A, KGD4,
KIAA0319L, KIAA0825, KIF26A, KLC4, KLF7, KLRG1, KPNA4, KPNB1, KPNB1-DT, KRR1, KRT7, KRT8, L3MBTL2, LAMTOR5, LAMTOR5-AS1, LARP4, LARS2, LCLAT1, LEMD2, LIAT1, LIG1, LIMCH1, LIN7C, LIN9, LINC00667,
LINC00941, LINC01623, LINC01852, LINC02168, LINC02453, LINC02963, LINC02983, LMF1, LMLN, LOC100996437, LOC101927687, LOC105370103, LOC105371430, LOC105373888, LOC107986277, LOC124900193, LOC124900339, LOC124900430, LOC124902045, LOC124902108, LOC124904048, LOC124907725, LOH12CR2, LPCAT3, LRBA,
LRCH4, LRIG2, LRRC1, LRRC40, LRRC49, LRRC8D, LRRFIP2, LSM5, LTK, LYRM1, LYSMD3, M6PR, MACC1, MAML1, MAN1A1, MAP2K5, MAP7, MAP7-AS1, MAPDA, MAPK10, MAPK8IP2, MAPK8IP3, MARCHF3, MARVELD2, MAST4,
MATCAP1, MATR3, MBOAT7, MCAT, MCM10, MCOLN1, MCUB, MDH1, MECOM, MEF2D, MEMO1, METTL3, METTL4, MFAP3, MFSD8, MGAT1, MGAT4B, MICU2, MIR191, MIR3178, MIR320A, MIR3913-1, MIR4455, MIR4521, MIR4665,
MIR6515, MIR7-3, MIR7-3HG, MIR7845, MIRLET7IHG, MIS12, MITD1, MKRN1, MLXIP, MMACHC, MNX1, MORN2, MPND, MPV17L2, MRM1, MRPL13, MRPL30, MRPL36, MRPL37, MRPL43, MRPL46, MRPL49, MRPS11, MRPS27, MRPS31,
MRPS34, MRRF, MRS2, MSH5, MSH5-SAPCD1, MTA2, MTBP, MTHFD1L, MTMR11, MTMR9, MUC1, MVD, MXD3, MYL12-AS1, MYL12B, MYL5, MYO15B, MYO9B, MYORG, MZT2A, NAA38, NAA80, NACA, NADK, NAGA,
NAMPT, NAMPT-AS1, NARF, NARF-AS2, NASP, NAT10, NBR1, NCDN, NCKAP5L, NCOA7, NDC80, NDFIP1, NDUFA2, NDUFA5, NDUFAF3, NDUFV1, NDUFV1-DT, NDUFV3, NEK9, NEMP1, NET1, NFAT5, NFE2L2, NISCH, NLE1,
NME9, NMRAL1, NOC3L, NOD1, NOD2, NOL3, NOL7, NOXA1, NPM3, NPY1R, NR2C1, NR4A3, NRL, NSD1, NSL1, NUDC, NUDT3, NUDT4, NUP214, NUP62, NUP85, NUP88, NWD1, NXF1, OARD1,
OAT, OAZ2, ODAD1, OGDHL, OGFRL1, OR1F12P, OSBP, OSBPL10, OSER1, OSER1-DT, PABPN1, PAN2, PANK2, PANK3, PARP2, PCBP2, PCCB, PCLAF, PCNT, PCYT1A, PDCD10, PDCL3, PDE4C, PDE8A, PDK1,
PDXDC1, PET100, PET117, PEX14, PFKFB4, PGAM5, PGS1, PHF13, PHF19, PHF3, PIAS1, PIBF1, PIGP, PIP4K2B, PKM, PKP4, PLA2G4E-AS1, PLAA, PLBD1, PLBD1-AS1, PLD1, PLD3, PLD6, PLEC, PLEKHA6,
PLEKHO2, PLK3, PLOD3, PLS1, PNKP, PNPT1, POLA2, POLDIP3, POLG, POLG-DT, POLH, POLR1A, POLR1B, POLR1C, POLR2H, POLR3D, POM121, POMT2, POP5, PPA1, PPCS, PPIL2, PPM1D, PPM1F, PPP1R14B,
PPP1R14B-AS1, PPP1R37, PPP2R3C, PPP2R5A, PPP2R5B, PPP2R5C, PPP4R1, PRELID3BP5, PRH1, PRH1-PRR4, PRIM1, PRKAG1, PRORP, PRPF40B, PRR4, PSD, PSMA2, PSMA3-AS1, PSMB1, PSMC5, PSMD6, PSME2P3, PTMA, PTPA, PTPN12,
PTPN13, PTPN23-DT, PTPN4, PTRH2, PURA, PUSL1, PYCR2, PYGO2, QTRT2, R3HDM4, R3HDML-AS1, RAB27B, RAB33B-AS1, RAB35, RAB40C, RACK1, RAD1, RAD51C, RARRES1, RASGEF1B, RASSF6, RAVER1, RBBP9, RBM18, RBM22,
RBM33, RBM33-DT, RBM4, RBM47, RBM7, RC3H2, RCHY1, RCN1, REEP4, REEP5, REL, REL-DT, RETREG3, RETSAT, REV3L, REXO5, RFX1, RGS2, RHEB, RHOF, RIN1, RLIG1, RMDN2, RMI1, RNA5SP60,
RNASEH2C, RNF115, RNF14, RNF19A, RNF216, RNF44, RNH1, RNPEP, RNU11, RNU12, RNU2-17P, RNU6-8, RPAIN, RPAP2, RPL17, RPL17-C18orf32, RPL27, RPL7L1, RPL9, RPLP1, RPN1, RPPH1, RPS15, RPS18, RPS20,
RPS27A, RPS4X, RPS6KL1, RPS8, RRM1, RRM2B, RRP15, RTCA, RTEL1, RTEL1-TNFRSF6B, RTN4, SACM1L, SAE1, SAMD4B, SAMTOR, SAP18, SARM1, SART1, SART3, SAXO2, SAXO5, SAXO6, SAYSD1, SCAF11, SCAI,
SCAMP4, SCAMP5, SCARB1, SCP2, SDCBP, SDCBP2, SEC1P, SEC24A, SEC63, SECISBP2, SEH1L, SERTAD3, SETD5, SETDB1, SEZ6L2, SF3B6, SGF29, SH2B2, SH2D3A, SH3RF2, SHISA5, SHROOM1, SIL1, SIN3A, SIVA1,
SKOR1-AS1, SLC12A9, SLC12A9-AS1, SLC16A10, SLC25A39, SLC25A40, SLC25A45, SLC25A6, SLC27A3, SLC2A13, SLC35A3, SLC35A5, SLC35B3, SLC35B4, SLC39A1, SLC39A6, SLC39A9, SLC50A1, SLC52A3, SLC9A4, SLTM, SMAD7, SMARCA2, SMARCD2, SMG7,
SMG7-AS1, SMOX, SMPD4BP, SMPDL3A, SMTN, SNAI3-AS1, SNAP25-AS1, SNAPC3, SNHG8, SNORA13, SNORA24, SNORA57, SNORA65, SNORD16, SNORD18A, SNORD54, SNORD55, SNORD58B, SNORD95, SNRNP40, SNRNP70, SNRPE, SNX10-AS1, SNX13, SNX27,
SNX33, SOCS2, SOCS2-AS1, SOD2, SOS1, SP2, SPAG7, SPAG9, SPAST, SPATA7, SPATS2, SPINT1-AS1, SPNS1, SPOP, SPPL3, SQSTM1, SREBF2, SRSF11, ST20, ST20-MTHFS, ST3GAL3, STAG3L5P, STAP2, STARD3, STAT1,
STAT2, STAU1, STEAP2, STEAP2-AS1, STK17A, STK25, STK40, STMN3, STOML2, STPG1, STX4, STXBP3, STYX, SURF1, SURF2, SURF6, SVOP, SWSAP1, SYBU, SYNGAP1, SYNJ1, SYNRG, TAF1B, TAF6, TARS1,
TATDN3, TAX1BP3, TBC1D17, TBC1D22A, TBC1D5, TBP, TBX6, TCP11L1, TEDC2-AS1, TESK1, TET2, TEX14, TEX264, TFCP2, THAP2, THUMPD3-AS1, TICRR, TIMELESS, TIMM44, TIMMDC1, TJP2, TK2, TLL2, TM9SF1, TMEM126B,
TMEM131, TMEM14C, TMEM217, TMEM223, TMEM263, TMEM263-DT, TMEM266, TMEM30A-DT, TMEM39B, TMEM52, TMEM62, TMEM65, TMEM80, TMOD3, TNFRSF1A, TNFSF9, TNPO2, TOB1, TOB1-AS1, TOR1AIP1, TP53BP1, TPD52L2, TPM1, TRADD, TRAF3IP2-AS1,
TRIM52, TRIM56, TRIP11, TRIP4, TRIP6, TRIT1, TRMT13, TRMU, TRPC4AP, TRPM7, TRUB2, TSEN34, TSR3, TSSC4, TST, TTBK2, TTC1, TTC22, TTC3, TTC31, TTLL1, TUBG1, TUBGCP6, TULP3, TUT1,
TWNK, TXN, TYMS, TYW2, TZMP1, U47924.1, UACA, UBE2B, UBE2G2, UBE2W, UFSP2, UIMC1, ULK3, ULK4, UNC13D, UNKL, UQCRQ, USF1, USP19, USP2, USP2-AS1, USP40, USP54, VILL, VKORC1,
VMP1, VPS52, VRK2, VRK3, WAC, WAPL, WASHC4, WBP2, WDFY3, WDFY3-AS2, WDPCP, WDR26, WDR27, WDR37, WDR4, WDR6, WEE2-AS1, WRAP73, WWOX, XAB2, XPO1, XPO5, XPO7, XYLB, YAP1,
YARS2, YIPF3, YKT6, YTHDC1, Z93241.1, ZBTB11, ZBTB35, ZBTB45, ZC2HC1C, ZCCHC17, ZDHHC12, ZDHHC5, ZFP90, ZHX1, ZHX1-C8orf76, ZMAT5, ZMYM6, ZMYND12, ZNF180, ZNF184, ZNF213-AS1, ZNF335, ZNF346, ZNF398, ZNF410,
ZNF436-AS1, ZNF473, ZNF497, ZNF561, ZNF561-AS1, ZNF584, ZNF598, ZNF608, ZNF629, ZNF641, ZNF684, ZNF687, ZNF687-AS1, ZNF696, ZNF713, ZNF740, ZNF777, ZNF860, ZNF892, ZNHIT1, ZSCAN26, ZSWIM9, ZWINT
